# Tick-borne relapsing fever

Organism: Homo sapiens
Source: DisGeNET, all sources
Class: Disease or Syndrome

Score below 0.1, mostly text-mined (6):
- CFH (complement factor H)
- PLG (plasminogen)
- MLXIP (MLX interacting protein)
- MYLIP (myosin regulatory light chain interacting protein)
- SLC37A1 (solute carrier family 37 member 1)
- MARCHF8 (membrane associated ring-CH-type finger 8)

UMLS: C0035022
